Transcription factor: SIX5 (SIX homeobox 5)
Species: Homo sapiens
Database: ChEA3, ReMap ChIP-seq library
Content: genes near the strongest ChIP-seq peaks of the factor, merged over experiments

Putative targets (1454):
FTL, GYS1, RUVBL2, BAX, MIR4749, PTOV1-AS1, PTOV1-AS2, PTOV1, TBC1D17, MT-CO3, MT-ATP6, MT-TG, MT-ATP8, MT-ND3, MT-TK, MT-TR, MT-ND4L, MT-CO2, MT-TD, MT-TS1, MT-ND4, PNKP, MT-CO1, MT-TY, MT-TC,
MT-TN, MT-TA, AKT1S1, MT-TW, MT-TH, MT-TS2, MT-TL2, MT-ND5, MT-ND2, MT-TM, MT-TQ, MT-TI, ERF, RPL13A, MT-ND1, SNORD32A, MT-TL1, SNORD33, SNORD34, SNORD35A, TIMM13, MT-ND6, MT-RNR2, MT-TE, MT-CYB,
MT-TV, KRT7-AS, KRT86, RPS11, EFEMP2, CTSW, RASIP1, FIBP, MT-RNR1, MT-TF, SNORD35B, MT-TT, CCDC85B, MT-TP, CIC, FLT3LG, CFL1, IZUMO1, MIR7108, GSK3A, MIR661, GPR137, MIR6775, CD151, MIR150,
NUCB1, MUS81, CRACR2B, TULP2, MALAT1, POLR2L, TSPAN4, MAMSTR, MIR6800, KRT7, PNPLA2, PPP1R15A, MIR4750, TRIM41, MIR4638, PRCC, FOSL1, DLG4, MIR324, ACADVL, PLEKHA4, NUCB1-AS1, MRPL24, FUT1, FGF21,
FCGRT, IRF3, DVL2, BCL2L12, RPL18, SPHK2, SNORA52, DHDH, PIH1D1, ALDH16A1, PHF23, BAD, PIDD1, DBP, SNORD96A, SNORD95, RPLP2, SYT5, SACK1E, LMNB2, MED25, PLCB3, FUZ, JMJD8, PRMT1,
WDR24, GABARAP, STUB1, GBA1, U2AF1L4, PSENEN, RPL41, ZNF524, RACK1, ZC3H10, ESYT1, TRIM7, FIZ1, IGFLR1, LIN37, ZNF865, PPP1R14B, LAMA5, FBXL16, MIR4530, ZFP36, DNAAF3, PRKCG, PLEKHG2, MIR6798,
RHBDL1, HEXIM1, CIRBP, SNHG9, RPS2, ZBTB7B, SNORA78, SPACA4, ZNF837, SNORA64, RNF151, LINC01775, SNORA10, TAF6, CNPY4, RPS5, METRN, MIR4754, TMEM143, TBL3, CA11, SYNGR4, THAP11, GRIN2D, MIDN,
PFN1, ENO3, NDUFB10, ENTREP3, POLR1G, PPP1R13L, KDELR1, NUTF2, PNPLA6, HSD17B14, TNFRSF6B, MIR5088, CYTH2, CYB5D1, HEXIM2, LENEP, CDK5, ACTG1, TMEM88, ANTKMT, CENPT, KCNK4, HDGF, VASP, RTN2,
RPL3L, THBS3, SLC4A2, PPM1N, ISG20L2, MTX1, MBLAC1, RNF225, ZNF784, PA2G4, BRSK1, METTL25B, RHOT2, JUNB, FSCN2, EEF1D, TIGD5, MZF1-AS1, UBE2M, ATP5F1D, CHMP2A, CIRBP-AS1, TNNI3, NEAT1, FBXL19-AS1,
FBXL19, FLAD1, ZNF580, ODAD1, HSPBP1, MIR5684, LINC02560, PYCR3, ZNF581, HSPB6, PROSER3, ELP5, MAF1, CREB3L4, SLC39A1, EMP3, ZNF584, MZF1, MCOLN1, LTBP4, MYADM, MIR6737, SLC25A11, FKBP2, SCAMP3,
MIR6807, RHOF, SCAF1, RNF167, CTDNEP1, TMEM150B, MCM7, LINC01962, GRWD1, LINC01089, AP4M1, LMTK3, MIR4258, IER2, STX10, JTB, SETD1B, CKS1B, CCDC106, NOXO1, GFER, PRDX2, SHC1, CRTC2, SLC17A7,
GFUS, CYC1, TRIM28, ERCC1, ZNF579, KDM6B, KCNJ14, WDR97, FASTK, LAMA5-AS1, PTMA, RN7SL525P, MGRN1, SLC25A22, SHARPIN, CYP24A1, NME4, HAGHL, CCDC78, UBALD1, RPS21, TMUB1, MAFK, KMT2B, KMT5C,
RNA5SP473, RRAS, PLCD3, CBARP, RAB1B, ZNF497, DECR2, IRF2BP1, PANO1, TUBB, SPAG7, ACBD4, MRPL53, MIR1244-1, TTC31, TPGS1, TRIM52, ASIC3, CCDC142, TNS3, UBC, TRIM52-AS1, NDUFAF8, MIR5188, MOGS,
TEPSIN, ZNHIT2, ZGPAT, BCL3, GADD45B, ZBTB45, FAM174C, CNIH2, C11orf68, PLEC, ARFRP1, DRAP1, APBA3, VKORC1, RNASEH2A, AGAP3, MED29, HRC, TNNT1, TOB2, ZNF358, PAF1, TMPRSS9, MRPL49, MRPL54,
MDC1, RPS16, WBP1, FAU, SHKBP1, MIR6864, SUPT5H, TM7SF2, PPFIA3, ADM5, SYNGR3, PTPRH, C19orf73, MIR6865, BCKDK, TARBP2, MAP3K12, LINC02298, CCND1, INO80B-WBP1, INO80B, GPAA1, MIR106B, PRSS53, RAB13,
ZNF530, PRR19, MIR93, MIR25, BCAT2, SULT2B1, TFAP4, ZNF646, ZNF668, FOSB, CATSPERZ, PGAP6, TP53, TRIP10, TRPM4, GPR108, SNORD60, SNHG19, RTEL1-TNFRSF6B, TRAF7, RCN3, MIR6847, PPP1R12C, ZFP36L1, ZNF446,
SLC7A5, LIN7B, MIR21, SNX17, EIF2B4, MIR92B, TMEM190, ZNF513, MIR6751, WRAP53, SPATA2L, TNPO2, MIR6791, MADCAM1, YIF1A, PAFAH1B3, FGF11, CPT1C, IL11, KHK, DDA1, EXOSC4, TRIR, MIR7975, GET3,
TMEM102, GP1BA, RTEL1, ABHD8, STMN3, RNU6-450P, RNU6-1337P, VPS9D1-AS1, CACNG7, MIR935, NAPRT, ZNF324, ABCC3, DPF1, EMILIN1, FLOT1, WDR90, ZNF764, PYGO2, IER3-AS1, CHRNB1, DUSP1, SLC27A5, SYVN1, A1BG,
LHB, ZNF526, UPK2, DEDD2, RPS27, ZNF416, SCYL1, IER3, CENPB, CDC25B, CSNK2B, GPANK1, MUC1, BCL9L, COPS6, SPEF1, ZIK1, RN7SL693P, TUBB4B, ACP4, TMEM151A, MIR4740, MDP1, ZNF276, SLC33A2,
CHMP4A, LINC01730, CYSRT1, PER1, NELFB, VEGFB, RNF208, VPS9D1, GARIN5B, ZNF134, MSRB1, KLC2, TMEM238, SLC34A3, STPG3-AS1, ZNF688, SH2D3A, SNORD41, GPR32, SNHG7, OST4, RNF224, SNORD88B, MIR6799, SNORA17A,
U2AF2, BAHCC1, RPL28, SNORD88A, NPFF, ID1, CATSPERG, STPG3, MIR3193, A1BG-AS1, CIMIP2A, VAMP2, FOXA3, ZNF324B, RECQL4, LRRC14, BEST2, KAT8, DDIT4-AS1, DENND4B, CTF1, SYMPK, ZNF747, TOR4A, ALDH3B1,
C6orf47, IGFBP4, LY6G5B, DDIT4, ANKRD40, FBXW9, ZNF789, YIF1B, FBXL18, PHF5A, GPT, RNU6-317P, MRPL12, ACTB, ACTN4, LBX2-AS1, MIR6088, RPL8, IER5L, ABCB8, CEND1, NDUFS8, ACO2, MIR6850, SNORD118,
COX6B2, ESRRA, TSSK4, WDR81, MYPOP, LBX2, GTF3C2, SPINT2, KCNK6, NEDD8-MDP1, GMPR2, NEDD8, HCN3, LINC00592, SNORD88C, MIR22HG, RN7SL353P, FARSA, ARHGDIA, LINC02874, TPI1, MIR22, MROH6, INTS1, TMEM107,
ATP5MF, ZSCAN22, C6orf47-AS1, ATP5MF-PTCD1, PTCD1, CALR, ORAI3, WDR46, ZNF132, LINC00963, PFDN6, CLK2, EDC4, BCL7C, LRRC23, RN7SL850P, MIR6834, VAV1, MIR6805, TOR1A, MYL6B, CACNG6, TMEM184A, ZNF517, MIR6515,
MIR8085, MIR7113, MIR612, AP5S1, ZNF614, NOP53, ACLY, ODAD4, DPH2, NDOR1, MIR6873, PCGF1, TMEM203, MIR4492, ZNF500, TGFB1, ATG2A, PPP2R5B, ZNF615, RN7SL688P, FARSA-AS1, TLCD2, C19orf48P, H2AX, MIR762,
HNRNPL, MIR4691, TMEM91, C3, PRRG2, BRME1, SLC25A10, C2CD2L, MIR6883, CC2D1A, MIR1908, ZNF284, RAX2, SNORD42B, TM9SF1, DIPK1B, ZNF598, TMC4, NPW, BBC3, ERVK3-1, SNORD4A, SNORA57, TPRN, MIR6806,
CSKMT, CIAO3, H3C2, SNORD42A, C11orf98, SNORD4B, RPL23A, ZNF34, PIP5KL1, UQCC3, SNX32, CD37, P4HB, SERTAD3, RAD23A, UNC93B1, ATG9B, USP21, DEDD, H2AC4, STX4, ATP6V0B, EIF4A1, FGL1, LBHD1,
SNORA48, C19orf33, FAAP100, TLX2, MIR6786, CEP131, LINC01970, CAPN10-DT, NEK8, CAPN10, H4C2, ZNF3, ZNF419, ALYREF, TRIM47, RAB34, ATG16L2, UFC1, SNORD10, ANAPC11, RNU6-927P, CUEDC2, HOXB8, OVCA2, LAMTOR4,
LRRC45, PGP, SPEM2, C19orf81, LRRC24, RN7SL219P, TMEM109, SNORA67, RAB26, CENPX, MIR3190, ZDHHC5, CD68, LINC02166, AGBL5-IT1, ATF4, ZNF223, CHD3, BORCS6, TLCD1, RGL2, COASY, ZNF224, DPM2, ZNF785,
DNAJC30, HOXB6, BRICD5, HOXB3, NAA38, INTS5, BAG6, MBOAT7, TSEN34, DNAJC4, PSD, CLDN7, NHERF2, RNU6-902P, MADD, GEMIN7, MARK4, BUD23, UCKL1, EID3, APOM, ZNF768, RN7SL395P, PPP1R14A, CCNL2,
B9D2, ZNF550, GPR132, ZNF394, CLDN15, PBXIP1, ZNF296, MIR23A, ACP2, PCM1, NOSIP, MIR27A, DHPS, DQX1, SETD1A, MIR24-2, ZNF436-AS1, ZNF773, UBXN1, ZCCHC3, C20orf96, E4F1, RAC3, MIR132, MIR4284,
IPO4, ZNF222, WDR74, RNU2-2, ZNF569, ZNF570, ZNF345, MRPL34, MLX, KCNK15, HMBS, MIR212, ZNF512B, ZNF790, PRPF19, C8orf82, ZNF436, MRPL28, NPB, PRR12, NR1H3, FBXL15, AMIGO2, KCNK15-AS1, ZNF623,
SERTAD1, ZNF473, MPDU1, VRK3, SOCS3, MIR146B, PCED1B, METTL23, JMJD6, DNAJC12, MFSD11, MIR636, MIR6797, PPOX, SRSF2, HSD17B1, ANO8, GTPBP3, SNRPD2, QPCTL, RPS19, USP5, STX5, SNORD37, EEF2,
NR1D1, CDCA3, MRPS23, RN7SL657P, USP20, MDC1-AS1, ADISSP, APRT, ZKSCAN5, GANAB, PTPN1, MIR200CHG, PPP4C, NPRL2, LY6G5C, SF3B6, ZNF772, MIR200C, TNS4, TMEM145, FAM228B, SENP3-EIF4A1, MIR141, ECH1, CYB561D2,
DCXR, FMC1-LUC7L2, MRPL20, ARL16, DNM1, ZBTB32, RTKN, CD79A, LUC7L2, KMT2D, ZNF548, HIGD2A, RNU6-1018P, HIC1, HGS, NOP16, TSNAXIP1, B3GALT4, TUSC2, SNORA65, TOR1B, TCIRG1, HTRA2, SENP3, CSDE1,
CATSPERH, RANBP10, SYT3, H4C1, ZNF672, C9orf78, ZNF213-AS1, VPS51, ZCWPW1, LINC01836, MEPCE, RPL12, LRSAM1, ANKRD13B, LASP1, RFNG, SCRIB, B4GALT2, TUBA4B, H2BC3, SCARNA12, GLB1L, STK16, SIX5, AUP1,
MIR6749, UCKL1-AS1, TINF2, NACC1, ZNF225, MCRIP2, ARID5A, SNORD23, FMC1, OCEL1, CIZ1, IKBKG, GPS1, ZMYND10, HOXB9, GIT1, HYAL2, PPP1R35, AP2A1, RPL23, METTL26, TMEM277P, PIGO, PCYT2, TSC2,
NAPSA, MIR5695, DM1-AS, CWC25, ZNF230, MIR4727, RPL27, MLST8, NTHL1, TRMT1, ARHGEF1, H3C3, PHB2, ZNF79, MYL6, FKBPL, LCN10, SYP-AS1, SPEM1, NR2F6, H3C1, MNT, SNORA21, EMG1, MIR1271,
LRRN4CL, PRR14, RASSF1-AS1, RN7SL402P, SYP, PSMD8, ARL10, PRICKLE3, CAMTA2, MAP3K11, PTPN6, SLC25A19, ERBB3, CEACAM16, EFNA2, MIF4GD, PROCA1, NPHS1, AP2M1, GEMIN7-AS1, SYCE2, ARHGAP9, MIR6750, FIS1, RNU5E-4P,
PCNX3, YPEL4, EDF1, SNAPIN, CCDC163, WBP2, MMACHC, RNU6-841P, ZNF547, RASSF1, TRAPPC2B, DKKL1, PPP1R37, ZMYND10-AS1, ST6GALNAC4, ALDOA, MIR937, RNU7-1, ANKMY1, SNORA21B, ARHGAP33, DUS1L, RNU5E-1, SH2B1, ATF6B,
ZNF383, TUFM, MAT2A, PPP1R16A, CDT1, CCDC97, ZNF585B, ZNF628, USHBP1, TBX6, MIR3180-5, SPMAP1, CDC34, NTMT1, MIEF1, C12orf57, GLI1, DPAGT1, PCBP2-OT1, CASKIN1, ANKLE1, SNORD22, FADS1, FOXH1, GASAL1,
SNORA73B, MARS1, ZNF17, TEAD2, CCDC9, PKD1, PAGR1, TMEM115, CLP1, SNORA73A, SMARCD2, MAFG, MILIP, DPH1, FRMD8, SIRT7, SNORD30, CACNG8, RNU6-118P, TEDC1, ZSWIM8, TSKS, KIAA1191, TRIM46, CLCF1,
SUPT4H1, PSMC3IP, APLP1, STOML2, DMPK, HOXB-AS4, SAMD10, PDE6D, MAMDC4, CDC42BPG, MIR194-2HG, ZNF213, GADD45GIP1, VPS52, KRTCAP2, RPS18, SH3BP5L, RPS9, SNORD28, DVL3, DAPK3, FBRS, TMED9, USP39, AURKB,
SNHG3, MIR3124, WDR83OS, RCC1, SNORD27, EFNB3, MIR194-2, MIR192, TMEM150A, TNFSF13, PTBP1, CRIP1, RNPEPL1, COPS7B, MYC, AP2S1, SNORD26, MIR6722, PHPT1, MIR4721, POLD4, FANCG, CHCHD1, SNORD25, G6PD,
EHD1, STARD10, NXF1, SNHG1, PSMG3-AS1, GNG3, B4GALT3, ABHD17A, FTSJ3, RDH11, PRPF6, SCAMP4, SLC3A2, ADAT3, AGBL5-AS1, FADS2, ZNF304, BABAM1, RN7SL499P, LENG1, TMEM258, SLC68A1, PUS1, FBXO46, TUBB3,
RN7SKP239, SHMT2, ADAMTS4, CNTD1, BSCL2, PSMC5, COA3, FEN1, CRK, CDK10, MIR611, NDUFS2, PLOD3, ZNF227, NAGLU, TAPBP, TONSL, TMEM105, ST3GAL2, RHBDF1, MIR4736, CASC11, ARAP1, COQ5, ZNF417,
MEN1, KIFC2, IFI35, ZNF211, ZNF687, ZFTRAF1, LCN6, TMEM179B, PRRT2, RNF10, MPG, USE1, ZNF221, ZNF45, PARP16, PPRC1, ZNF692, PFDN2, NIT1, NARS1, SEPTIN1, MIR4758, TMEM132A, RPS19BP1, CBX3,
RNU5B-1, ZNF653, ZNHIT1, SLC6A16, LINC01971, DFFA, TONSL-AS1, SCO2, GATD1, EIF2B5, SBNO2, ZNF234, RNU5A-1, H2AC21, BOLA1, CSNK1D, NANOS2, MVP, H1-1, PRPF31, MIR142, PEX14, HCFC1R1, LMNA, CHTOP,
MIR6893, STK11, MIR6514, HNRNPA2B1, MAD2L1BP, PHRF1, THOC6, ZMYND8, FUT2, TMEM223, THAP4, TFPT, MIR6748, RBM42, IFRD2, MTIF2, ATG4B, MEIOSIN, GTPBP2, PSMG3, IPO13, RNU6-23P, TNFRSF1A, LUC7L3, H2AC20,
POLR2I, MEX3A, ZNF776, SETD5, SRRM2, TRPT1, CCN5, ZNF155, MIR7974, SRRM2-AS1, PRRT1, PPT2, PPT2-EGFL8, ANKZF1, H2BC21, RN7SL391P, ATG9A, C10orf95-AS1, TRIM65, ETV2, ATP5PF, TP53I3, MIR210HG, ZNF48, SPSB2,
MAZ, MIR210, MICOS13, ZNF582, ZNF582-DT, SLC39A13, SOX15, VPS28, TOR1AIP1, HSD11B1L, FHIT, POLD1, ZNF418, DNASE1L2, GABPA, CD74, SLC16A3, RPL24, ZBTB11, BHLHE40-AS1, CPSF4, MINCR, PTPN11, AIRIM, LAMTOR2,
ZFPL1, RHEBL1, CDCA5, GPX4, DAZAP1, CDCA8, ZNF583, NUDT22, C9orf50, COXFA4L2, C10orf95, POLRMT, EHD2, MIR642A, TRABD, RPL6, THUMPD3-AS1, TOR1AIP2, HYAL1, STX1A, UBQLN4, LSM10, HOXB5, TBCB, C2orf68,
BHLHE40, MIR4516, ZNF689, SSNA1, GLI4, TUBA4A, POLR2E, EXOC3L4, ANAPC2, EEF1G, MAN2C1, NAT14, MED24, LINC00324, SIRT4, ZNF350, ISOC2, TUT1, ZBTB11-AS1, UBE2Z, ZBTB22, ATP5MC1, PRDX1, CLDN6, MIB2,
B4GALT7, KLF16, CIMAP1D, DNAJB2, CAPNS1, FCSK, H1-2, NRARP, TYMP, MIR497HG, MIR497, MIR195, RNF181, TSPOAP1, BACC1, KRT81, WDR83, LINC01569, MAN2B1, TCTA, SLC25A45, SLC27A4, RHOA, MIR191, MIR425,
NDUFAF3, PLP2, ZNF552, TMEM11, ZNF771, MTRF1, TRAF2, ESPL1, NAA80, HYAL3, TAF6L, S100A13, DALRD3, RNU6-384P, DCST2, HES6, MAP4K2, PLEKHH3, NANOS3, DCST1, POLR1A, GID4, PTCD3, POFUT4, ATPAF2,
MIR4658, DUSP28, RNU4-1, MIR196A1, INHBE, KIF3C, RDH12, LMNTD2, MYO1C, AJM1, MYL11, ABCB6, RNASEK-C17orf49, BCL7B, RN7SL394P, STK40, ZNF586, ZNF460-AS1, BCL6B, NFKBID, FTH1, B3GAT3, ZNF629, SART3, RNASEK,
HNRNPUL2, AMT, HNRNPUL2-BSCL2, ZNF460, RASSF7, PPM1G, GAMT, ALOX12-AS1, THTPA, RNU2-23P, HCST, PSMC3, EML3, TTC9C, ZNF7, TBC1D10B, RNF213, TNFRSF12A, LINC00677, MIR6787, GFY, ZFHX2, NOP53-AS1, ROM1, DGAT1,
RNU6-523P, FBXO31, RNU4-2, EHBP1L1, OXLD1, RNU5E-10P, CELF1, PTPMT1, AURKAIP1, SLC29A2, MIR6747, ISCU, NDUFS3, KBTBD4, PSME3, SLC25A39, THRA, KCNK7, HGH1, NMT1, YPEL3, MIR6781, TNFAIP2, NDUFA3, ZNF587B,
OSCAR, CCDC137, DMWD, RTN4RL1
